primary ciliary dyskinesia 22
Mus musculus, Rat Genome Database disease ontology annotations

A primary ciliary dyskinesia that is characterized by autosomal recessive inheritance with outer and inner dynein arm defect, recurrent respiratory infections, persistent rhinosinusitis, otitis media, chronic cough, variable presence of situs abnormalities, and has material basis in homozygous or compound heterozygous mutation in the ZMYND10 gene on chromosome 3p21.

Identifier: DOID:0110597
Synonyms: CILD22; primary ciliary dyskinesia 22, with or without situs inversus; ZMYND10-RELATED CONDITION
Parent terms: is a primary ciliary dyskinesia
Evidence codes: IAGP association of genotype and phenotype; ISO sequence orthology

Genes annotated directly (2):
- Dnah11 (dynein, axonemal, heavy chain 11): ISO from ClinVar PMID:25741868
- Zmynd10 (zinc finger, MYND domain containing 10): IAGP from MouseDO; ISO from OMIM; ISO from ClinVar PMID:23891469
